Organism: Gallus gallus
Source: Gene Ontology annotations
Aspect: biological process
Evidence codes: IEA electronic annotation

Genes annotated directly (2):
- VPS54 (VPS54 subunit of GARP complex): involved in, IEA
- ZPR1 (ZPR1 zinc finger): involved in, IEA

GO term: negative regulation of motor neuron apoptotic process
Any process that stops, prevents or reduces the frequency, rate or extent of motor neuron apoptotic process.
Identifier: GO:2000672
Synonyms: negative regulation of motoneuron apoptosis
Parent terms: is a negative regulation of neuron apoptotic process; is a regulation of motor neuron apoptotic process
Regulates: negatively regulates motor neuron apoptotic process
